Phenotype: increased circulating thyroxine level
Species: Mus musculus
Database: Mouse Genome Informatics, Mammalian Phenotype annotations of single-gene genotypes
Description: greater than the normal blood concentration of the major hormone derived from the thyroid gland that normally affects cellular metabolism
Identifier: MP:0005477
Synonyms: increased circulating level of T4; increased circulating level of thyroxin; increased circulating level of thyroxine
Parent terms: is a increased circulating levels of thyroid hormone; is a increased thyroxine level; is a abnormal circulating thyroxine level; is a increased circulating amino acid level

Genes whose perturbation gives this phenotype (15):
- Zmynd11 (zinc finger, MYND domain containing 11): Zmynd11<em1(IMPC)Wtsi>/Zmynd11<+>
- Agrp (agouti related neuropeptide): Agrp<tm1Mws>/Agrp<tm1Mws> PMID:16330327
- Ddx42 (DEAD box helicase 42): Ddx42<tm1b(EUCOMM)Wtsi>/Ddx42<+>
- Dio2 (deiodinase, iodothyronine, type II): Dio2<tm1Vag>/Dio2<tm1Vag> PMID:11731615
- Gt(ROSA)26Sor (gene trap ROSA 26, Philippe Soriano): Gt(ROSA)26Sor<tm1(Gphb5)Lmac>/Gt(ROSA)26Sor<+> PMID:15699348
- Thra (thyroid hormone receptor alpha): Thra<tm1Brnt>/Thra<+> PMID:12869545; Thra<tm1.1Fcas>/Thra<tm1.1Fcas> PMID:21914860
- Ahcyl1 (S-adenosylhomocysteine hydrolase-like 1): Ahcyl1<tm1a(EUCOMM)Wtsi>/Ahcyl1<tm1a(EUCOMM)Wtsi>
- Dhx33 (DEAH-box helicase 33): Dhx33<tm1b(KOMP)Wtsi>/Dhx33<+>
- Ncoa1 (nuclear receptor coactivator 1): Ncoa1<tm1Bwo>/Ncoa1<tm1Bwo> PMID:12576486
- Camsap3 (calmodulin regulated spectrin-associated protein family, member 3): Camsap3<tm1a(EUCOMM)Wtsi>/Camsap3<tm1a(EUCOMM)Wtsi>
- Skida1 (SKI/DACH domain containing 1): Skida1<tm1(KOMP)Wtsi>/Skida1<+>
- Gpd2 (glycerol phosphate dehydrogenase 2, mitochondrial): Gpd2<tm1Tka>/Gpd2<tm1Tka> PMID:12960027
- Dio1 (deiodinase, iodothyronine, type I): Dio1<tm1Vag>/Dio1<tm1Vag> PMID:16223863
- Thrb (thyroid hormone receptor beta): Thrb<tm1Df>/Thrb<tm1Df> PMID:8670802; Thrb<tm3Few>/Thrb<tm3Few> PMID:12925699; Thrb<tm5Few>/Thrb<tm5Few> PMID:16100573; 8 more
- Mlec (malectin): Mlec<tm1a(EUCOMM)Wtsi>/Mlec<tm1a(EUCOMM)Wtsi>
